# thrombocyte differentiation (GO:0002574)

Organism: Danio rerio
Source: FishEnrichr library GO Biological Process GeneRIF Predicted zscore
Set type: genes predicted for the term from their co-expression with genes already linked to it

Genes (77):
- fam53b (family with sequence similarity 53 member B)
- tal1 (T-cell acute lymphocytic leukemia 1)
- ilk (integrin linked kinase)
- barx1 (BARX homeobox 1)
- hapln1a (hyaluronan and proteoglycan link protein 1a)
- bmp16 (bone morphogenetic protein 16)
- rab5c (RAB5C, member RAS oncogene family)
- runx1 (RUNX family transcription factor 1)
- vegfc (vascular endothelial growth factor c)
- gnb1a (G protein subunit beta 1a)
- rpl3 (ribosomal protein L3)
- myh11a (myosin, heavy chain 11a, smooth muscle)
- hes1 (hes family bHLH transcription factor 1)
- gfi1b (growth factor independent 1B transcriptional repressor)
- fgf23 (fibroblast growth factor 23)
- nr2f1b (nuclear receptor subfamily 2, group F, member 1b)
- jag1b (jagged canonical Notch ligand 1b)
- mical2b (microtubule associated monooxygenase, calponin and LIM domain containing 2b)
- ifng1r (interferon gamma related)
- qtman (queuosine-tRNA mannosyltransferase)
- zfpm1 (zinc finger protein, FOG family member 1)
- gata1a (GATA binding protein 1a)
- sox18 (SRY-box transcription factor 18)
- septin9b (septin 9b)
- lbr (lamin B receptor)
- fhl1b (four and a half LIM domains 1b)
- grem2b (gremlin 2, DAN family BMP antagonist b)
- adgrg1 (adhesion G protein-coupled receptor G1)
- heg1 (heart development protein with EGF like domains 1)
- rpl22l1 (ribosomal protein L22-like 1)
- foxc1b (forkhead box C1b)
- lmo2 (LIM domain only 2 (rhombotin-like 1))
- aqp1a.1 (aquaporin 1 (Colton blood group) a, tandem duplicate 1)
- lrp5 (low density lipoprotein receptor-related protein 5)
- lpp (LIM domain containing preferred translocation partner in lipoma)
- iars1 (isoleucyl-tRNA synthetase 1)
- hlx1 (H2.0 like homeo box 1)
- blvrb (biliverdin reductase B)
- meis1b (Meis homeobox 1 b)
- robo4 (roundabout, axon guidance receptor, homolog 4 (Drosophila))
- hif1aa (hypoxia inducible factor 1 subunit alpha a)
- ext2 (exostosin glycosyltransferase 2)
- ak2 (adenylate kinase 2)
- eif3ha (eukaryotic translation initiation factor 3, subunit H, a)
- lepa (leptin a)
- hgfa (hepatocyte growth factor a)
- tgfb1b (transforming growth factor, beta 1b)
- fli1 (Fli-1 proto-oncogene, ETS transcription factor)
- hey1 (hes related family bHLH transcription factor with YRPW motif 1)
- dlx1a (distal-less homeobox 1a)
- prkcsh (PRKCSH beta subunit of glucosidase II)
- ednraa (endothelin receptor type Aa)
- msna (moesin a)
- irf10 (interferon regulatory factor 10)
- mef2aa (myocyte enhancer factor 2aa)
- cdk1 (cyclin dependent kinase 1)
- opa1 (OPA1 mitochondrial dynamin like GTPase)
- kdm6bb (lysine demethylase 6B b)
- kdm2aa (lysine demethylase 2A a)
- flna (filamin A, alpha (actin binding protein 280))
- dlx2a (distal-less homeobox 2a)
- slc11a2 (solute carrier family 11 member 2)
- igfbp1a (insulin like growth factor binding protein 1a)
- cebp1 (CCAAT/enhancer binding protein (C/EBP) 1)
- dysf (dysferlin, limb girdle muscular dystrophy 2B (autosomal recessive))
- med12 (mediator complex subunit 12)
- cbfb (core-binding factor subunit beta)
- csrnp1a (cysteine and serine rich nuclear protein 1a)
- myb (MYB proto-oncogene, transcription factor)
- hspa5 (heat shock protein family A (Hsp70) member 5)
- jak2a (Janus kinase 2a)
- heatr1 (HEAT repeat containing 1)
- hbaa1 (hemoglobin, alpha adult 1)
- apln (apelin)
- lzts2a (leucine zipper, putative tumor suppressor 2a)
- cap1 (cyclase associated actin cytoskeleton regulatory protein 1)
- znf45l (zinc finger 45 like)
